Joubert syndrome 28
Homo sapiens, GenCC gene-disease validity submissions

Identifier: MONDO:0014928

Genes (1):
- MKS1 (MKS transition zone complex subunit 1): strong (autosomal recessive, Labcorp Genetics (formerly Invitae)) PMID:17397051 PMID:24886560
